# MP_DECREASED_ALKALINE_PHOSPHATASE_ACTIVITY

Organism: Mus musculus
Source: MSigDB 2026.2.Mm, Mammalian Phenotype Ontology

reduced ability to catalyze the reaction: an orthophosphoric monoester + H2O = an alcohol + phosphate, with an alkaline pH optimum

Members (11):
Alpl, Kctd1, Galnt3, Emb, Ihh, Enpp7, Zbtb40, Atp6v1h, Stim1, Gsdma3, Ifitm5

Exact source: MP:0011585
